Phenotype: increased histone H3-K9 dimethylation at rDNA during G0
Species: Schizosaccharomyces pombe
Database: PomBase single-locus phenotype annotations
Description: A cellular process phenotype in which the dimethylation of lysine at position 9 of histone H3 occurs to a greater extent than normal at ribosomal DNA during G0 phase.
Identifier: FYPO:0007640
Synonyms: increased histone H3 K9 dimethylation at rDNA during G0; increased histone H3-K9 dimethylation at rDNA during cell quiescence; increased histone H3-K9 dimethylation at rDNA during quiescence; increased histone H3-K9 dimethylation at ribosomal DNA during G0; increased histone H3K9 dimethylation at rDNA during G0; increased histone H3K9me2 dimethylation at rDNA during G0
Parent terms: is a abnormal histone modification during G0

Genes whose perturbation gives this phenotype (1):
- dcr1 (dicer): dcr1delta (deletion, Chromatin immunoprecipitation experiment) PMID:27738016
